Organism: Homo sapiens
Source: Harmonizome dataset Reactome Pathways 2024
Set type: pathway
Association: protein-pathway associations from curated pathways
Measurement: association by literature curation

Genes (8):
- APOD (apolipoprotein D)
- LCN1 (lipocalin 1)
- LCN12 (lipocalin 12)
- LCN15 (lipocalin 15)
- LCN9 (lipocalin 9)
- SLC27A1 (solute carrier family 27 member 1)
- SLC27A4 (solute carrier family 27 member 4)
- SLC27A6 (solute carrier family 27 member 6)

Gene list: Transport of fatty acids
Link: https://reactome.org/PathwayBrowser/#/R-HSA-804914
